J-shaped hypophysial fossa
Homo sapiens, Enrichr library DisGeNET

Set type: genes associated with a disease
Resource: https://www.disgenet.org

Genes (9):
ADAMTSL2, GUSB, VPS33A, SLC17A5, PLOD3, IDUA, TRIM37, RMRP, GNPTAB
